Organism: Homo sapiens
Source: Human Phenotype Ontology gene annotations

Genes with this phenotype in their diseases (8):
- FBN1 (fibrillin 1): Neonatal Marfan syndrome (ORPHA:284979, frequent)
- TRAPPC2 (trafficking protein particle complex subunit 2): Spondyloepiphyseal dysplasia tarda (ORPHA:93284, very frequent)
- EMILIN1 (elastin microfibril interfacer 1): arterial tortuosity-bone fragility syndrome (OMIM:620908, 2/4)
- APC2 (APC regulator of Wnt signaling pathway 2): Sotos syndrome (ORPHA:821, very frequent)
- NSD1 (nuclear receptor binding SET domain protein 1): Sotos syndrome (ORPHA:821, very frequent)
- TAF4 (TATA-box binding protein associated factor 4): intellectual developmental disorder, autosomal dominant 73 (OMIM:620450, 1/1)
- TGFB3 (transforming growth factor beta 3): Rienhoff syndrome (OMIM:615582)
- DLG4 (discs large MAGUK scaffold protein 4): intellectual developmental disorder 62 (OMIM:618793, 1/3)

Phenotype: Increased arm span
Increased length of the arm span (length from one end of an individual's arms measured at the fingertips to the other when raised parallel to the ground at shoulder height at a one-hundred eighty degree angle).
Identifier: HP:0012771
Parent terms: is a Abnormal arm span
